# Alcoholic Cardiomyopathy

Organism: Homo sapiens
Source: miEAA, HMDD precursor

microRNAs (3):
- hsa-mir-21
- hsa-mir-221
- hsa-mir-491
